Organism: Homo sapiens
Source: miEAA, GO Annotations indirect mature

microRNAs (369):
hsa-miR-6840-3p, hsa-miR-7157-5p, hsa-miR-6717-5p, hsa-miR-486-3p, hsa-miR-877-3p, hsa-miR-5192, hsa-miR-374b-5p, hsa-miR-6859-5p, hsa-miR-103a-3p, hsa-miR-887-5p, hsa-miR-627-5p, hsa-miR-195-5p, hsa-miR-1264, hsa-miR-548o-5p, hsa-miR-149-3p, hsa-miR-6133, hsa-miR-6756-3p, hsa-miR-548h-5p, hsa-miR-6894-3p, hsa-miR-6747-5p, hsa-miR-6856-5p, hsa-let-7b-5p, hsa-miR-6881-3p, hsa-miR-1257, hsa-miR-548ab,
hsa-miR-4739, hsa-miR-892b, hsa-miR-210-3p, hsa-miR-4270, hsa-miR-519c-3p, hsa-miR-301b-3p, hsa-miR-548d-5p, hsa-miR-30a-5p, hsa-miR-520a-5p, hsa-miR-190a-3p, hsa-miR-6749-3p, hsa-miR-873-3p, hsa-miR-4510, hsa-miR-4756-5p, hsa-miR-4476, hsa-miR-3936, hsa-miR-1306-5p, hsa-miR-125b-5p, hsa-miR-5693, hsa-let-7c-5p, hsa-miR-760, hsa-miR-92a-3p, hsa-miR-19a-3p, hsa-miR-6819-5p, hsa-miR-382-3p,
hsa-miR-548ae-3p, hsa-miR-20b-3p, hsa-miR-4280, hsa-miR-340-5p, hsa-miR-6766-5p, hsa-miR-4727-3p, hsa-miR-7856-5p, hsa-miR-6793-3p, hsa-miR-615-5p, hsa-miR-4667-5p, hsa-miR-3674, hsa-miR-203a-3p, hsa-miR-7155-5p, hsa-miR-6780a-5p, hsa-miR-145-3p, hsa-miR-6756-5p, hsa-miR-150-5p, hsa-miR-765, hsa-miR-330-5p, hsa-miR-8057, hsa-miR-548ad-5p, hsa-miR-6738-5p, hsa-miR-505-5p, hsa-miR-211-3p, hsa-miR-589-5p,
hsa-miR-6731-3p, hsa-miR-525-5p, hsa-miR-26a-1-3p, hsa-miR-3677-5p, hsa-miR-335-5p, hsa-miR-1233-5p, hsa-miR-6073, hsa-miR-5011-5p, hsa-miR-346, hsa-miR-3667-3p, hsa-miR-20b-5p, hsa-miR-8062, hsa-miR-6791-5p, hsa-miR-3913-5p, hsa-miR-4297, hsa-miR-142-3p, hsa-miR-6758-5p, hsa-miR-548a-5p, hsa-miR-1260b, hsa-miR-30b-3p, hsa-miR-548y, hsa-miR-6807-5p, hsa-miR-744-5p, hsa-miR-548bb-5p, hsa-miR-6760-5p,
hsa-miR-578, hsa-miR-3689c, hsa-miR-1207-5p, hsa-miR-885-5p, hsa-miR-26a-2-3p, hsa-miR-181a-5p, hsa-miR-3156-3p, hsa-miR-541-5p, hsa-miR-3662, hsa-miR-605-5p, hsa-miR-5692b, hsa-miR-4664-5p, hsa-miR-6861-5p, hsa-miR-4482-3p, hsa-miR-8067, hsa-miR-1183, hsa-miR-6754-5p, hsa-miR-130b-3p, hsa-miR-4519, hsa-miR-133a-3p, hsa-miR-548c-5p, hsa-miR-185-5p, hsa-miR-3689a-3p, hsa-miR-6733-5p, hsa-miR-559,
hsa-miR-4311, hsa-miR-4463, hsa-miR-1284, hsa-miR-1245b-5p, hsa-miR-421, hsa-miR-17-5p, hsa-miR-548ah-3p, hsa-miR-519d-3p, hsa-miR-374a-3p, hsa-miR-23b-3p, hsa-miR-6859-3p, hsa-miR-454-5p, hsa-miR-1276, hsa-miR-95-5p, hsa-miR-4753-5p, hsa-miR-5692c, hsa-miR-3166, hsa-miR-503-5p, hsa-miR-3153, hsa-miR-92b-3p, hsa-miR-6883-5p, hsa-miR-1225-3p, hsa-miR-30b-5p, hsa-miR-548g-3p, hsa-miR-122b-5p,
hsa-miR-548j-3p, hsa-miR-4725-5p, hsa-miR-4668-3p, hsa-miR-4306, hsa-miR-125a-5p, hsa-miR-3142, hsa-miR-32-5p, hsa-miR-369-3p, hsa-miR-454-3p, hsa-miR-6799-5p, hsa-miR-6876-5p, hsa-miR-3133, hsa-miR-7159-3p, hsa-miR-6782-5p, hsa-miR-342-5p, hsa-miR-6508-5p, hsa-miR-548j-5p, hsa-miR-4650-5p, hsa-miR-4441, hsa-miR-4524a-5p, hsa-miR-1537-3p, hsa-miR-8079, hsa-miR-93-5p, hsa-miR-6785-5p, hsa-miR-15a-5p,
hsa-miR-484, hsa-miR-590-3p, hsa-miR-548i, hsa-miR-4728-5p, hsa-miR-6127, hsa-miR-26b-5p, hsa-miR-301a-3p, hsa-miR-125a-3p, hsa-miR-548au-5p, hsa-miR-139-5p, hsa-miR-3606-5p, hsa-miR-1914-3p, hsa-miR-98-5p, hsa-miR-3159, hsa-miR-6739-5p, hsa-miR-4286, hsa-miR-892c-5p, hsa-miR-4423-3p, hsa-miR-4796-5p, hsa-miR-6777-3p, hsa-miR-6129, hsa-miR-548ap-5p, hsa-miR-548as-5p, hsa-miR-4292, hsa-miR-6797-5p,
hsa-miR-877-5p, hsa-miR-6822-3p, hsa-miR-1248, hsa-miR-548n, hsa-miR-19b-3p, hsa-miR-4314, hsa-miR-519a-3p, hsa-miR-15b-5p, hsa-miR-5189-3p, hsa-miR-4252, hsa-miR-5194, hsa-miR-4651, hsa-miR-3179, hsa-miR-519b-3p, hsa-miR-4773, hsa-miR-7152-3p, hsa-miR-410-3p, hsa-miR-152-5p, hsa-miR-1233-3p, hsa-miR-646, hsa-miR-548x-3p, hsa-miR-3122, hsa-miR-3190-3p, hsa-miR-30c-5p, hsa-miR-5582-3p,
hsa-miR-3666, hsa-miR-548ar-5p, hsa-miR-4790-3p, hsa-miR-92a-2-5p, hsa-miR-194-3p, hsa-miR-6846-3p, hsa-miR-548ae-5p, hsa-miR-1277-5p, hsa-miR-339-5p, hsa-miR-6499-3p, hsa-miR-608, hsa-miR-4752, hsa-miR-6768-3p, hsa-miR-6844, hsa-miR-4714-3p, hsa-miR-6792-5p, hsa-miR-4319, hsa-miR-521, hsa-miR-7704, hsa-miR-450b-5p, hsa-miR-548b-5p, hsa-miR-6721-5p, hsa-miR-1296-3p, hsa-miR-320a-3p, hsa-miR-3127-5p,
hsa-miR-1260a, hsa-miR-106b-5p, hsa-miR-6510-3p, hsa-miR-4524b-5p, hsa-miR-4291, hsa-miR-4668-5p, hsa-miR-548ay-5p, hsa-miR-18a-3p, hsa-miR-526b-5p, hsa-miR-4670-3p, hsa-miR-4460, hsa-miR-3163, hsa-miR-20a-5p, hsa-miR-30d-5p, hsa-miR-7-1-3p, hsa-miR-130a-3p, hsa-miR-497-5p, hsa-miR-136-3p, hsa-miR-3675-5p, hsa-miR-3120-3p, hsa-miR-155-5p, hsa-miR-506-5p, hsa-miR-1301-3p, hsa-miR-222-3p, hsa-miR-670-3p,
hsa-miR-9-5p, hsa-miR-1324, hsa-miR-450a-1-3p, hsa-miR-6077, hsa-miR-548ak, hsa-miR-7111-3p, hsa-miR-6513-5p, hsa-miR-6780a-3p, hsa-miR-548e-5p, hsa-miR-8053, hsa-miR-4700-5p, hsa-miR-1321, hsa-miR-548aj-3p, hsa-miR-7-5p, hsa-miR-1245a, hsa-miR-3160-5p, hsa-miR-6130, hsa-miR-5581-5p, hsa-miR-1915-3p, hsa-miR-4276, hsa-miR-644a, hsa-miR-3679-3p, hsa-miR-495-3p, hsa-miR-6742-5p, hsa-miR-1251-3p,
hsa-miR-1-3p, hsa-miR-548am-3p, hsa-miR-4763-3p, hsa-miR-3065-3p, hsa-miR-551b-5p, hsa-miR-6812-5p, hsa-miR-5688, hsa-miR-424-5p, hsa-miR-6124, hsa-miR-548am-5p, hsa-miR-425-5p, hsa-miR-4462, hsa-miR-921, hsa-miR-374a-5p, hsa-miR-188-3p, hsa-miR-8089, hsa-miR-4308, hsa-miR-4295, hsa-miR-6838-5p, hsa-miR-378a-3p, hsa-miR-10a-5p, hsa-miR-7855-5p, hsa-miR-5680, hsa-miR-545-3p, hsa-miR-503-3p,
hsa-miR-7-2-3p, hsa-miR-6778-5p, hsa-miR-6764-5p, hsa-miR-4503, hsa-miR-924, hsa-miR-4644, hsa-miR-4310, hsa-miR-361-3p, hsa-miR-186-3p, hsa-miR-548aq-5p, hsa-miR-637, hsa-miR-6878-5p, hsa-miR-3613-3p, hsa-miR-149-5p, hsa-miR-4763-5p, hsa-miR-4289, hsa-miR-6833-5p, hsa-miR-1273h-5p, hsa-miR-6779-5p, hsa-miR-4762-3p, hsa-miR-4302, hsa-miR-6737-5p, hsa-miR-3916, hsa-miR-3125, hsa-miR-4281,
hsa-miR-548w, hsa-miR-4726-3p, hsa-miR-6873-5p, hsa-miR-30e-5p, hsa-miR-664b-5p, hsa-miR-17-3p, hsa-miR-1249-5p, hsa-miR-548aq-3p, hsa-miR-3127-3p, hsa-miR-140-3p, hsa-miR-187-3p, hsa-miR-3689b-3p, hsa-miR-583, hsa-miR-6757-3p, hsa-miR-16-5p, hsa-miR-7973, hsa-miR-548p, hsa-miR-3202, hsa-miR-7106-5p

microRNA set: inositol phosphate metabolic process (GO:0043647)
